# nucleotide-excision repair involved in interstrand cross-link repair

Organism: Bos taurus
Source: Gene Ontology annotations
Aspect: biological process
Evidence codes: IBA biological aspect of ancestor; IEA electronic annotation

Any nucleotide-excision repair that is involved in interstrand cross-link repair.

Genes annotated directly (1):
- ERCC4 (ERCC excision repair 4, endonuclease catalytic subunit): involved in, IBA; IEA

Identifier: GO:1901255
Synonyms: NER involved in ICL repair; NER involved in interstrand cross-link repair; nucleotide-excision repair involved in ICL repair
Parent terms: is a nucleotide-excision repair; part of interstrand cross-link repair
